NR2F2-AS1
Homo sapiens, miEAA, NPInter precursor

microRNAs (3):
- hsa-mir-320a
- hsa-mir-448
- hsa-mir-6838
